decreased skeletal muscle fiber diameter
Mus musculus (genes given as human orthologs), Harmonizome dataset MPO Gene-Phenotype Associations

decreased width of the cross-sectional distance that extends from one lateral edge of a skeletal muscle fiber, through its center and to the opposite lateral edge (Mammalian Phenotype Ontology, MP_0009402)

Link: http://www.informatics.jax.org/searches/Phat.cgi?id=MP:0009402
Set type: phenotype
Association: gene-phenotype associations from phenotyping studies of knockout mice
Measurement: association by various assays depending on phenotype

Genes (26):
ACTA1, BARX2, BUB1B, CAPN3, COL13A1, CTH, DMPK, DNM2, DOCK1, DUSP1, FBN2, FZD4, LAMC1, PARL, PAX7, PLEC, PPP3CB, RER1, RPS6KB1, RYR1, SELENON, SKI, SLC6A6, TCAP, TRIM32,
TRIM72
